Organism: Nakaseomyces glabratus CBS 138
Source: Gene Ontology annotations
Aspect: molecular function
Evidence codes: IEA electronic annotation

Genes annotated directly (1):
- CAGL0A03740g: enables, IEA

GO term: acyl-CoA oxidase activity
Catalysis of the reaction: a 2,3-saturated acyl-CoA + O2 = a (2E)-enoyl-CoA + H2O2.
Identifier: GO:0003997
Parent terms: is a oxidoreductase activity, acting on the CH-CH group of donors, oxygen as acceptor
